X-linked myopathy with excessive autophagy
Xenopus tropicalis, Alliance of Genome Resources disease annotations

A myopathy that is characterized by childhood onset of progressive muscle weakness and atrophy primarily affecting the proximal muscles in males between 5 and 10 years old, has material basis in mutation in the VMA21 gene on chromosome Xq28.

Identifier: DOID:0050760
Synonyms: MEAX; XMEA
Parent terms: is a X-linked recessive disease; is a myopathy
Evidence codes: IEA electronic annotation

Associated genes (1):
- vma21 (VMA21, vacuolar ATPase assembly factor): implicated via orthology, IEA based on VMA21 (Hsa), VMA21 (Sce)
